Organism: Homo sapiens
Source: DisGeNET, all sources
Class: Disease or Syndrome

Score 0.3 or more (1):
LITAF

Score 0.1 to 0.3 (1):
NEFL

Score below 0.1, mostly text-mined (5):
TNF, NEDD4, PMP22, TSG101, RNMT

Disease: Charcot-Marie-Tooth disease, Type 1C
UMLS: C0270913
